microRNA: hsa-let-7a-2-3p
Species: Homo sapiens
Database: DIANA-TarBase v9

Targets supported by HITS-CLIP (548):
KPNB1 ADGRF5 XPO5 SRRM2 NEDD9 CPA4 MAPK6 DUSP16 DHX9 MTMR2 LOC128125822 LAMC1 PRPF8 BACE1 SHPRH MTCH2 OSTF1 RTF1 MYO1E MAPK3 SLC30A9 MEA1 GPD1L MBD5 USP10
UBE2C HMGCS1 RAB35 ATAD2B ZMYM3 PALS1 MYL6 TNKS2 PTK2B DENND1B DSG2 SRRM1 ATP11B LARP1B PPP4R3B ZNF622 SMARCB1 QARS1 NCOA6 DOP1A LGR4 CS ITPR3 TOMM70 MMGT1
SREBF1 MPDZ ATL2 SGK1 SGMS1 KLHDC3 UBR3 SRSF10 ACACA MMS22L RBM24 FAM91A1 RASAL2 SYNCRIP GOLM2 ARHGAP5 DAAM1 WDFY3 SSX2IP FZD4 GALNT7 UBE2G1 LMTK2 UBR5 HIPK3
FAM199X PRPF38B RASA1 TANC2 ZMYND11 ATP5PB GRB10 ARID3A ELAVL1 VEZF1 MTCL2 PDE7B MSANTD3-TMEFF1 PBRM1 SAMD4B TPST1 PHF6 GPS1 DNAJB5 CUL1 ITGB1BP1 SLC20A1 UBQLN1 RPS10-NUDT3 PBX3
GALNT2 TSLIG3B PDCD6 PRRC2C TGFB2 ATG2B ZYG11B ADAM10 AREG ARHGAP11A ATAD3A POLH MIDEAS SEC62 RHOBTB3 SMAGP WEE1 MAGI1 HAS2 ZFYVE21 HIF1A MARCHF6 KIDINS220 CHD3 AP3S1
PHACTR4 ATF7IP DCAF7 PTPN1 COX7A2 RAD23B MAP4K3 TRIR BICRA SIAE SELENOT INTS7 KDM6B IRS2 PRDM10 HEXIM1 ZBED4 BUB1B IREB2 CLIC1 LUC7L2 GRINA ARHGAP12 NRDC TMEM33
PTP4A2 CKAP5 ENSG00000258864 MBTPS2 MMS19 LARP4B SHOC2 LCOR PSMB3 ARSB LMBR1L C6orf62 REV1 ENSG00000288725 THBS1 HCFC1 NIBAN2 TRAF3 ITGAV ETV3 SRSF4 DUSP6 CHP1 DUSP22 AFF4
ETS1 QSER1 CDKN2D SEPTIN7 RHOG PXN STIP1 MTF2 NAPG EPAS1 BMP4 EPC1 PHF21A SLC25A28 SPRY2 SEH1L TAF5L PPTC7 EMC1 ZNF148 ITGA2 PPP1CB ZSWIM6 PSMA2 PRKDC
SPIN1 WDR17 TET3 TTYH3 SMURF2 NET1 ZNF827 KIF2C EDC4 UBR1 UBR4 DYNC1H1 TMED8 MARS1 CKS2 AHSA1 POMK COL4A1 ENSG00000256500 KPNA1 PITPNM2 FLII STARD7 RBMS1 POP4
PFKL KLF7 MORC3 FASTKD4 DOCK1 VLDLR HDAC9 PANK3 PATL1 DHX36 MAFG FOXN3 PTK2 ABCG1 C5orf22 CDYL FBXW2 ZNF507 GNAI1 SKIL ARFGEF2 ADNP HMG20A BIRC6 NR3C1
CASC3 CCNT2 FBXO38 FNIP2 SEC61A1 TRIM3 PPP4R1 NFATC3 RAP2C PYGB PPFIA1 MTMR3 ADAM19 SPRED1 ENSG00000286001 TCF7L2 NEK6 ZBTB7B ASAP2 DENR APP SETD1B WSB1 MCM4 PPWD1
CNN3 ATP11A CNOT1 RANGAP1 PLEKHO1 PUM1 MTM1 ARMCX3 MBD2 NCOR1 IPPK ANOS1 KIF13A SS18 RAB40C WASHC3 RBM12 ANKRD28 TRIB1 QKI CCDC6 SMIM10L1 RPL19 ULK2 SLC35D2
PPP3CB COX19 LRIG1 ZFHX4 SLC38A1 PHLPP1 POM121C TP53BP2 PCF11 RECQL5 SMG1 PRICKLE1 PUM2 DCAF12 H1-0 ATXN7L3 GSK3A RBM25 SLC38A9 ANKRD12 ITCH FNBP1 ASH1L CTDSP2 IPO5
RGMB KBTBD2 NR1D2 VEGFA RFX7 RAB6A SLC25A24 SLC25A6 ENO1 TP53INP1 PRR12 LARP4 ARNT2 HS3ST1 IQGAP1 DLC1 SAMD12 NEDD4L EP300 KIF21A PSME4 FST TRIM33 ZNF609 NUDT3
TM9SF4 SMURF1 TXNRD1 ELOVL1 COX5A NCBP3 AP2M1 CCNE2 RNF145 ABR MACF1 LIN7B ZMYM2 UTP18 CPEB2 EXOC6B HNRNPAB IL6ST PLXNA1 SLC71A1 ERBIN RNF141 ATP5F1B WDR1 PPP2R2A
MDH1 MAPKAPK5 ZNFX1 CLASP1 ZMYND8 AMFR PDZD2 IKZF2 PTP4A1 ZFR DICER1 GSK3B SLC9A6 NUP153 UBA1 SPRY1 TOMM20 RAB5B QRICH1 YWHAB ENSG00000290315 ADRB2 REPS1 HSPH1 SEC24D
G3BP2 CDC42SE2 DPY19L1 CUL3 BAG3 FOXP1 WASHC4 EGFR P2RX5-TAX1BP3 DCTN1 MET PRKAR1A NUAK1 PMAIP1 PTPRJ ERCC8 ATRN BRI3BP LPCAT4 AGFG1 MTMR12 CMTM4 TAX1BP3 MST1R AVL9
BCL2L1 SNRPD1 MBTD1 ATXN7 TRAPPC11 RAB5A LARP1 SRSF1 SUSD1 PPP1CC TBP MKNK2 KLF3 EDIL3 LHX4 ORMDL3 DOCK3 ADAR CASZ1 NUTF2 CALM2 SAV1 GNB4 ETV5 SLC5A3
NDST1 TMEM182 NUDT21 CTBP1 CMIP LSM14A GATA6 REXO2 DBN1 FMC1-LUC7L2 BTBD7 SYPL1 SLC29A1 CAD TMEFF1 OGFRL1 DAZAP2 ZNF367 HOMER1 ENTREP3 ZNF512 SMARCAD1 YTHDF2 CIT ANKRD52
MROH1 MPG NDUFS8 RNF152 CTDSPL2 RC3H2 LMNB1 FERMT2 FLOT2 THAP11 ARPC5L TBC1D14 LARS2 NPAT LMNB2 PTGES3 ENSG00000283761 CFL2 SNRPB BTRC SLC25A3 BCL2L11 NCEH1 PDS5B ARMCX2
PCNX3 SPAST ECPAS EFEMP1 ADRM1 SEC31A KIF5B ZDHHC20 CREBRF PAFAH1B1 PTS GLIS3 HIVEP2 PPP2CA WBP4 TUBB4B GLRX2 TRIO CELF1 SLC35D2-HSD17B3 RPS15 MBNL1 NBEAL1 REV3L ENSG00000289720
DLST HIVEP1 KDELR1 DIMT1 CDC27 NFATC2 PICALM TLN1 FUBP3 LDLR NME1 GNA13 KDSR NDRG1 EFTUD2 KLF10 ABCC5 CD2AP KBTBD6 ENSG00000256646 ATP13A1 PPP6R3 GLS

Targets supported by Microarrays, Western Blot (1):
- MGMT (O-6-methylguanine-DNA methyltransferase)
